Gene set: csnk1d
Organism: Homo sapiens
Source: Harmonizome dataset GeneRIF Biological Term Annotations
Set type: biological term
Association: gene-biological term associations from literature-supported statements describing functions of genes
Measurement: association by literature curation
casein kinase 1, delta. This gene is a member of the casein kinase I (CKI) gene family whose members have been implicated in the control of cytoplasmic and nuclear processes, including DNA replication and repair. The encoded protein may also be involved in the regulation of apoptosis, circadian rhythm, microtubule dynamics, chromosome segregation, and p53-mediated effects on growth. The encoded protein is highly similar to the mouse and rat CK1 delta homologs. Three transcript variants encoding different isoforms have been found for this gene. [provided by RefSeq, Feb 2014] (NCBI Entrez Gene Database, 1453)

Genes (2):
- CSNK1D (casein kinase 1 delta)
- CSNK1E (casein kinase 1 epsilon)
